Set: PDRG1
Species: Homo sapiens
Database: Enrichr library BioPlex 2017
Set type: proteins that physically interact with the named protein or belong to its complex
Resource: http://bioplex.hms.harvard.edu/

Genes (10):
FBXW4 PIH1D1 VBP1 UXT PPP1CC RUVBL1 PFDN4 ASB7 PFDN2 PPP1CA
